Organism: Mus musculus
Source: miEAA, miRWalk GO mature

microRNAs (9):
- mmu-miR-124-3p
- mmu-miR-17-5p
- mmu-miR-190a-5p
- mmu-miR-200a-3p
- mmu-miR-223-3p
- mmu-miR-324-3p
- mmu-miR-340-5p
- mmu-miR-34b-5p
- mmu-miR-9-5p

microRNA set: GO0016342 catenin complex
